Organism: Homo sapiens
Source: TFLink, small- and large-scale evidence (part 2 of 2)

Targets, continued:
MYORG, MZF1, MZT1, MZT2B, N4BP1, N4BP2, NAA20, NAA25, NAA60, NAB1, NABP1, NABP2, NACAD, NADK, NADK2, NAGK, NAGLU, NAGPA, NAIF1, NANS, NAP1L4, NARF, NARS1, NASP, NATD1,
NAV1, NAXE, NBAS, NBDY, NBEAL2, NBL1, NBN, NBPF1, NBPF3, NBR1, NCAPD2, NCAPD3, NCAPG, NCAPH2, NCBP2, NCBP2AS2, NCDN, NCK1, NCKAP5L, NCLN, NCOA2, NCOA3, NCOA6, NCOA7, NCOR2,
NCSTN, NDE1, NDFIP2, NDOR1, NDRG2, NDRG3, NDUFA10, NDUFA12, NDUFA13, NDUFA2, NDUFA5, NDUFA7, NDUFA9, NDUFAB1, NDUFAF1, NDUFAF3, NDUFAF4, NDUFAF6, NDUFAF7, NDUFAF8, NDUFB1, NDUFB10, NDUFB2, NDUFB3, NDUFB5,
NDUFB7, NDUFB8, NDUFC2-KCTD14, NDUFS3, NDUFS7, NDUFS8, NDUFV1, NDUFV3, NECAP1, NECTIN1, NECTIN3, NEDD4, NEDD4L, NEDD8, NEDD8-MDP1, NEK10, NEK4, NEK8, NELFA, NELFB, NELFE, NEMF, NEMP1, NET1, NETO2,
NEU1, NEU3, NEURL2, NF2, NFAT5, NFATC2IP, NFATC4, NFE2L1, NFIA, NFIC, NFIX, NFKB2, NFKBIB, NFKBIL1, NFU1, NFXL1, NFYC, NGDN, NGEF, NHEJ1, NHLRC1, NHLRC3, NIBAN3, NICOL1, NIN,
NIP7, NIPAL3, NIPSNAP2, NIT1, NKX3-1, NKX3-2, NLK, NLN, NLRC5, NMD3, NME1, NME2, NME6, NME7, NME9, NMNAT1, NMNAT3, NMRAL1, NMT1, NMT2, NOB1, NOD1, NOL10, NOL11, NOL12,
NOL6, NOL7, NOL9, NOLC1, NONO, NOP16, NOP2, NOP53, NOP58, NOP9, NOPCHAP1, NOSIP, NPC1, NPC2, NPDC1, NPHP1, NPHP3, NPHP4, NPM1, NPNT, NPRL2, NQO1, NR1H2, NR1H3, NR2C2,
NR2C2AP, NR2F2, NR3C2, NR4A2, NR4A3, NR5A2, NRBP1, NRDC, NREP, NRL, NRM, NRP1, NRP2, NRXN2, NRXN3, NSA2, NSD2, NSDHL, NSFL1C, NSL1, NSUN3, NT5C3A, NTHL1, NUB1, NUBP2,
NUCB1, NUCB2, NUCLEOLIN, NUDC, NUDCD3, NUDT2, NUDT21, NUDT22, NUDT3, NUDT4, NUDT4B, NUDT5, NUDT7, NUDT8, NUDT9, NUF2, NUFIP1, NUFIP2, NUMA1, NUMBL, NUP107, NUP133, NUP153, NUP155, NUP188,
NUP214, NUP42, NUP43, NUP54, NUP58, NUP62, NUP62CL, NUP98, NUS1, NVL, NXF1, NXN, NXNL2, NXPE3, NXT2, NYAP1, OASL, OAT, OBI1, OBSL1, OCC1, OCEL1, OCIAD1, OCIAD2, OCLN,
OCRL, ODAD1, ODAD4, ODF2, ODR4, OGDH, OGFOD1, OGFOD2, OGG1, OLA1, OLFML2B, OMA1, OPLAH, ORAI1, ORC1, ORC3, ORC4, ORC5, ORMDL2, ORMDL3, OS9, OSBP, OSBP2, OSBPL10, OSBPL11,
OSBPL1A, OSBPL2, OSBPL8, OSCP1, OSGIN2, OSR2, OTUB1, OTUB2, OTUD3, OTUD5, OTUD6B, OTUD7B, OXNAD1, OXR1, OXSR1, P2RX4, P2RY2, P4HA1, P4HB, P4HTM, PAAT, PABPN1, PACRG, PACRGL, PACSIN2,
PACSIN3, PAF1, PAFAH1B3, PAIP2, PAIP2B, PALB2, PALM2AKAP2, PAM, PAN2, PANK2, PANX1, PAPSS1, PAQR4, PAQR8, PARD6A, PARG, PARK7, PARL, PARP1, PARP12, PARP3, PARP6, PARP9, PASK, PATJ,
PATL2, PATZ1, PBK, PBRM1, PBX1, PBX2, PBXIP1, PC, PCBD1, PCBD2, PCBP2, PCBP4, PCCA, PCCB, PCF11, PCGF1, PCGF2, PCGF3, PCGF6, PCID2, PCK1, PCLAF, PCMT1, PCMTD2, PCNP,
PCNX3, PCSK4, PCTP, PCYOX1L, PCYT1A, PDCD2L, PDCD5, PDCL3, PDE12, PDE4A, PDE6D, PDE8A, PDGFB, PDIA3, PDIA4, PDIA6, PDK1, PDLIM7, PDP1, PDP2, PDS5A, PDSS1, PDXDC1, PDZD8, PEDS1,
PEDS1-UBE2V1, PEF1, PEMT, PER1, PER2, PERP, PET100, PEX1, PEX11A, PEX12, PEX13, PEX19, PEX39, PFDN1, PFDN2, PFDN4, PFDN6, PFKM, PFN2, PFN4, PGAM5, PGAP1, PGAP2, PGAP3, PGD,
PGF, PGK1, PGM3, PGP, PGS1, PHACTR4, PHAF1, PHB1, PHB2, PHC1, PHETA1, PHETA2, PHF1, PHF12, PHF14, PHF19, PHF20, PHF20L1, PHF21A, PHF3, PHF6, PHGR1, PHIP, PHKA2, PHLDB1,
PHLDB2, PHLPP1, PHOSPHO2, PHPT1, PHRF1, PHYH, PHYHIP, PI4K2A, PIAS2, PIAS3, PIAS4, PIBF1, PICK1, PIDD1, PIERCE2, PIF1, PIGA, PIGC, PIGG, PIGK, PIGL, PIGM, PIGN, PIGO, PIGT,
PIGU, PIH1D1, PIK3C2A, PIK3C3, PIK3CA, PIK3IP1, PIK3R3, PIKFYVE, PIM1, PIM3, PIMREG, PIN1, PIN4, PINX1, PIP4K2B, PIP4K2C, PIP4P1, PIP5K1A, PIP5KL1, PIPOX, PISD, PITPNA, PITPNB, PITPNC1, PITPNM1,
PITX2, PITX3, PIWIL2, PJA2, PKIA, PKMYT1, PKN2, PKP2, PKP3, PKP4, PLA2G12A, PLA2G15, PLA2G6, PLAA, PLAGL1, PLAGL2, PLBD2, PLCB3, PLCD1, PLCD3, PLCG1, PLCL1, PLCXD1, PLD3, PLD6,
PLEK2, PLEKHA3, PLEKHA8, PLEKHB2, PLEKHF2, PLEKHG3, PLEKHG4, PLEKHG5, PLEKHH3, PLEKHJ1, PLEKHM3, PLEKHO2, PLGRKT, PLIN3, PLK3, PLOD1, PLOD3, PLPBP, PLPP5, PLSCR4, PLTP, PLXDC1, PLXNB1, PLXND1, PMEL,
PMEPA1, PMF1, PMPCA, PMPCB, PNKD, PNKP, PNO1, PNPLA3, PNPLA4, PNPLA7, PNPLA8, PNPT1, PNRC1, PNRC2, POC1A, POC1B, POC5, POFUT2, POGLUT2, POLA1, POLB, POLD2, POLD3, POLD4, POLE,
POLE3, POLE4, POLG, POLG2, POLL, POLM, POLR1A, POLR2C, POLR2D, POLR2E, POLR2F, POLR2G, POLR2H, POLR2I, POLR2J3, POLR2L, POLR3C, POLR3D, POLR3G, POLR3GL, POLR3K, POLRMT, POM121, POM121C, POMGNT1,
POMK, POMT2, POP4, POP5, POP7, POU2AF3, POU3F1, POU3F2, PPARA, PPARG, PPCDC, PPFIA1, PPFIA3, PPFIBP2, PPHLN1, PPIA, PPIE, PPIG, PPIL2, PPIP5K2, PPM1F, PPM1H, PPM1K, PPM1N, PPP1CC,
PPP1R10, PPP1R12B, PPP1R12C, PPP1R1B, PPP1R2, PPP1R37, PPP1R3D, PPP1R3E, PPP1R7, PPP1R9A, PPP2CA, PPP2CB, PPP2R1A, PPP2R2A, PPP2R2D, PPP2R3B, PPP2R5A, PPP2R5B, PPP2R5D, PPP2R5E, PPP3R1, PPP4C, PPP6R2, PPRC1, PPT1,
PPT2, PPWD1, PRADC1, PRDM10, PRDM2, PRDX4, PRDX6, PRELID1, PRICKLE4, PRIM1, PRKAB1, PRKACA, PRKAR1B, PRKCZ, PRKD2, PRKN, PRKRIP1, PRLH, PRMT1, PRMT7, PROCA1, PROKR1, PROSER1, PROSER3, PRPF18,
PRPF31, PRPF38A, PRPF4, PRPF40A, PRPF40B, PRPH, PRPSAP1, PRPSAP2, PRR11, PRR12, PRR13, PRR14, PRR5, PRR5L, PRRC1, PRRC2A, PRRG1, PRRG2, PRRT1, PRRT1B, PRSS16, PRSS27, PRXL2C, PSD3, PSENEN,
PSIP1, PSMA2, PSMA3, PSMA5, PSMA6, PSMB10, PSMB3, PSMB5, PSMB7, PSMB8, PSMB9, PSMC2, PSMC3, PSMC3IP, PSMC5, PSMD1, PSMD10, PSMD13, PSMD4, PSMD5, PSME1, PSME3, PSME3IP1, PSMF1, PSMG3,
PSMG4, PSTK, PSTPIP2, PTBP1, PTCD2, PTCD3, PTDSS1, PTER, PTGES3L, PTGS2, PTOV1, PTP4A2, PTPA, PTPDC1, PTPN1, PTPN11, PTPN12, PTPN13, PTPN18, PTPN21, PTPN4, PTPRB, PTPRZ1, PTRH1, PTRHD1,
PTS, PTTG1, PTTG1IP, PUDP, PUF60, PUM1, PUM2, PUM3, PURB, PUS10, PWWP2A, PXMP2, PXYLP1, PYCR2, PYGO2, PYROXD1, PYROXD2, QARS1, QPCTL, QRICH1, QRSL1, QTGAL, QTRT1, QTRT2, R3HCC1,
R3HDM1, R3HDM4, RAB11A, RAB11B, RAB11FIP4, RAB11FIP5, RAB13, RAB14, RAB18, RAB22A, RAB23, RAB24, RAB25, RAB29, RAB30, RAB39A, RAB3A, RAB40B, RAB43, RAB4A, RAB5A, RAB5B, RAB6A, RAB6B, RAB7A,
RAB7B, RAB8A, RAB9A, RABGAP1, RABL6, RACGAP1, RACK1, RAD23B, RAD51AP2, RAD51C, RAD51D, RAD54L, RAD9A, RAET1L, RALBP1, RALGAPA1, RALGAPA2, RALGDS, RAMAC, RANBP10, RANBP17, RANBP2, RANGRF, RAP1A, RAP1GAP,
RAP2B, RAPGEFL1, RAPH1, RARA, RARG, RARS1, RARS2, RASA1, RASGRF2, RASL11A, RASL11B, RASSF4, RASSF7, RB1, RB1CC1, RBBP5, RBCK1, RBL1, RBM12B, RBM14, RBM15, RBM15B, RBM18, RBM22, RBM23,
RBM27, RBM39, RBM4, RBM42, RBM45, RBM48, RBM8A, RBPMS, RC3H2, RCAN1, RCC1, RCC1L, RCC2, RCHY1, RCL1, RCN2, RCOR3, RDH11, RDH13, RDH14, RECQL, RECQL5, REEP6, RELA, RELCH,
REPIN1, REPS1, RER1, RERE, RETSAT, REV1, REV3L, REX1BD, RFC2, RFC3, RFC4, RFC5, RFESD, RFLNA, RFWD3, RFX1, RFX2, RFX5, RFXANK, RGL2, RGMB, RGS3, RGS5, RGS9, RGS9BP,
RHBDD1, RHBDD3, RHCE, RHEB, RHEBL1, RHOA, RHOC, RHOF, RHOQ, RHPN1, RIBC1, RIC8B, RICTOR, RIMKLB, RIMOC1, RING1, RIOK3, RIOX1, RIPK1, RIPK4, RLF, RMC1, RMDN1, RMDN2, RMDN3,
RMI1, RMI2, RMND5A, RMND5B, RMP64, RNASEH1, RNASEH2A, RNASEH2C, RNASET2, RND1, RND3, RNF10, RNF103, RNF11, RNF115, RNF121, RNF126, RNF13, RNF130, RNF135, RNF139, RNF14, RNF141, RNF145, RNF166,
RNF168, RNF187, RNF19A, RNF19B, RNF2, RNF216, RNF24, RNF26, RNF32, RNF4, RNF43, RNF44, RNF5, RNF6, RNF8, RNFT1, RNMT, RNPEP, RNPS1, RO60, ROBO3, ROGDI, RP2, RPA1, RPA2,
RPAP1, RPAP2, RPF2, RPGR, RPGRIP1L, RPH3AL, RPL14, RPL18A, RPL22, RPL23, RPL24, RPL26, RPL27A, RPL28, RPL3, RPL32, RPL34, RPL35, RPL36, RPL36AL, RPL37, RPL37A, RPL38, RPL39L, RPL6,
RPL7L1, RPLP0, RPLP2, RPN1, RPN2, RPP21, RPP40, RPRD1A, RPRD1B, RPS11, RPS14, RPS15, RPS18, RPS19, RPS19BP1, RPS20, RPS25, RPS27, RPS28, RPS29, RPS3, RPS6KA1, RPS6KA2, RPS6KB1, RPS6KC1,
RPS7, RPS8, RPS9, RPSA, RPTOR, RPUSD1, RPUSD2, RPUSD3, RPUSD4, RRAGA, RRAGC, RRAGD, RRBP1, RRM1, RRM2, RRM2B, RRN3, RRP15, RRP7A, RRP9, RRS1, RSF1, RSL1D1, RSL24D1, RSPH1,
RSPH14, RSPH3, RSPH4A, RSPRY1, RSRC1, RSRP1, RSU1, RTCA, RTCB, RTEL1, RTEL1-TNFRSF6B, RTF2, RTKN, RTL10, RTN2, RTN4IP1, RTN4RL1, RTTN, RUBCN, RUFY1, RUMY1, RUNDC1, RUNDC3B, RUNX2, RUSC2,
RUVBL2, RWDD2A, RWDD2B, RXYLT1, RYK, S100A16, S100A2, SAAL1, SACK1D, SACK1E, SACK1F, SACM1L, SAMD12, SAMD13, SAP130, SAP18, SAP30BP, SAP30L, SAPCD2, SAR1B, SARM1, SARNP, SART1, SASS6, SAT2,
SATB2, SAV1, SAXO1, SAXO6, SAYSD1, SBDS, SBNO1, SCAF1, SCAF11, SCAF8, SCAI, SCAMP1, SCAMP2, SCAMP3, SCAMP5, SCAND1, SCAP, SCARB2, SCARF2, SCLT1, SCOC, SCRN2, SCYL3, SDAD1, SDCBP2,
SDE2, SDF2, SDF2L1, SDHAF1, SDHAF2, SDHAF3, SDHB, SDHC, SDHD, SEC14L1, SEC14L2, SEC14L5, SEC16A, SEC22A, SEC22C, SEC23B, SEC24C, SEC24D, SEC31A, SEC61A1, SEC61G, SECISBP2, SECISBP2L, SECTM1, SEL1L2,
SELENOO, SELENOP, SELENOS, SELENOW, SEMA3B, SEMA3G, SEMA4B, SEMA4D, SEMA5A, SEMA6A, SENP1, SENP2, SENP5, SEPHS1, SEPTIN10, SEPTIN5, SEPTIN8, SERBP1, SERF2, SERGEF, SERHL2, SERINC2, SERINC4, SERP1, SERPINB6,
SERPINB8, SERPINH1, SERTAD2, SESN2, SESN3, SETD1A, SETD1B, SETD2, SETD3, SETD5, SETDB1, SF1, SF3A1, SF3A2, SF3A3, SF3B2, SF3B3, SF3B5, SF3B6, SFMBT1, SFR1, SFSWAP, SFT2D1, SFXN4, SFXN5,
SGF29, SGK1, SGK2, SGK3, SGMS2, SGO1, SGSM2, SGSM3, SH2B1, SH2B2, SH2D2A, SH2D6, SH2D7, SH3BGR, SH3BGRL2, SH3BP5L, SH3D19, SH3KBP1, SH3RF2, SH3YL1, SHARPIN, SHB, SHBG, SHC4, SHCBP1,
SHISA5, SHKBP1, SHLD1, SHPRH, SHROOM3, SIAH1, SIAH2, SIDT2, SIGIRR, SIK3, SIKE1, SIN3B, SIPA1L1, SIRAL1, SIRAL2, SIRT2, SIRT3, SIRT4, SIRT5, SIRT6, SIX4, SIX5, SKA1, SKA2, SKA3,
SKAP2, SKIC2, SKIC8, SKP1, SLC10A7, SLC11A2, SLC12A6, SLC12A8, SLC12A9, SLC15A4, SLC16A10, SLC16A3, SLC17A1, SLC17A5, SLC19A2, SLC1A3, SLC22A7, SLC23A1, SLC24A1, SLC25A1, SLC25A12, SLC25A16, SLC25A17, SLC25A19, SLC25A22,
SLC25A23, SLC25A25, SLC25A28, SLC25A3, SLC25A32, SLC25A33, SLC25A35, SLC25A36, SLC25A37, SLC25A39, SLC25A4, SLC25A42, SLC25A46, SLC25A51, SLC25A53, SLC25A6, SLC26A2, SLC27A1, SLC27A3, SLC27A5, SLC29A3, SLC2A1, SLC2A11, SLC2A12, SLC2A14,
SLC2A4, SLC2A6, SLC2A8, SLC30A1, SLC30A9, SLC31A1, SLC33A1, SLC33A2, SLC35A4, SLC35B1, SLC35C1, SLC35D1, SLC35D3, SLC35D4, SLC35E1, SLC35F2, SLC35F5, SLC35G1, SLC36A1, SLC36A4, SLC38A6, SLC38A7, SLC39A1, SLC39A3, SLC39A6,
SLC39A7, SLC39A8, SLC39A9, SLC40A1, SLC41A1, SLC43A2, SLC44A1, SLC44A3, SLC45A3, SLC4A11, SLC4A1AP, SLC4A7, SLC52A3, SLC5A2, SLC60A1, SLC68A1, SLC71A2, SLC7A6, SLC7A6OS, SLC9A1, SLC9A7, SLCO2B1, SLCO4A1, SLCO5A1, SLF2,
SLIRP-OT1, SLTM, SLU7, SLX4, SLX4IP, SLX9, SMAD2, SMAD3, SMAGP, SMAP1, SMARCA2, SMARCA4, SMARCAD1, SMARCAL1, SMARCC1, SMARCD2, SMC1A, SMCHD1, SMCO4, SMG1, SMG5, SMG8, SMIM15, SMIM30, SMIM31,
SMIM7, SMPD4, SMTN, SMYD3, SMYD4, SNAP23, SNAP47, SNAPC3, SNAPC5, SNAPIN, SNF8, SNIP1, SNRNP25, SNRNP27, SNRNP40, SNRNP70, SNRPA, SNRPA1, SNRPB, SNRPB2, SNRPD2, SNRPD3, SNRPE, SNRPF, SNRPG,
SNU13, SNX11, SNX13, SNX15, SNX16, SNX2, SNX24, SNX27, SNX3, SNX30, SNX5, SNX6, SOAT1, SOCS1, SOCS2, SOCS4, SOCS7, SOD1, SOD2, SORT1, SOS1, SOWAHC, SOX7, SP1, SP2,
SP3, SP4, SP7, SP8, SPACA5, SPACA9, SPAG1, SPAG16, SPAG5, SPAG7, SPAG9, SPAST, SPATA17, SPATA20, SPATA24, SPATA2L, SPATA4, SPATA6, SPATA6L, SPATA7, SPATS2L, SPC24, SPC25, SPCS1, SPCS2,
SPCS3, SPEF2, SPEN, SPG11, SPG7, SPINT1, SPINT2, SPNS1, SPOP, SPOUT1, SPPL2B, SPRED1, SPRTN, SPRYD3, SPRYD4, SPSB1, SPSB3, SPTLC1, SPTLC2, SPTY2D1, SQLE, SQSTM1, SRA1, SRCIN1, SREBF1,
SREBF2, SRGAP1, SRGAP2, SRGAP3, SRI, SRM, SRP14, SRP19, SRP54, SRP9, SRPK1, SRPRA, SRPRB, SRRD, SRRM1, SRRM5, SRRT, SRSF1, SRSF11, SRSF3, SRSF5, SRSF6, SRSF9, SSBP1, SSBP2,
SSNA1, SSR2, SSR3, ST13, ST20, ST3GAL2, ST3GAL3, ST3GAL4, ST3GAL5, STAG2, STAM2, STAMBP, STAP2, STARD10, STARD3NL, STARD4, STARD5, STAT1, STAT2, STAU1, STAU2, STC2, STEAP1, STIL, STIM1,
STIM2, STIP1, STK10, STK11, STK11IP, STK16, STK17B, STK32C, STK35, STK36, STK38L, STK4, STK40, STMN3, STMP1, STN1, STOML2, STPG1, STRADB, STRIP2, STT3A, STT3B, STX10, STX12, STX16,
STX16-NPEPL1, STX2, STX3, STX7, STXBP2, STYK1, STYX, STYXL1, SUB1, SUCLG1, SUCO, SUDS3, SUGCT, SUGP1, SUGP2, SULF2, SULT1A1, SULT1C2, SULT2B1, SULT6B1, SUMF2, SUN1, SUN2, SUPT20H, SUPT5H,
SUPT6H, SUPT7L, SUPV3L1, SURF6, SVIP, SWI5, SWSAP1, SYAP1, SYBU, SYCE1L, SYCE2, SYCE3, SYK, SYN2, SYNCRIP, SYNGR2, SYNJ1, SYNJ2BP, SYNJ2BP-COX16, SYPL1, SYS1, SYS1-DBNDD2, SYT11, SYT12, SYT7,
SYVN1, SZRD1, SZT2, TAB2, TACC3, TACO1, TADA2B, TADA3, TAF10, TAF11, TAF13, TAF1A, TAF1B, TAF1C, TAF1D, TAF4B, TAF5, TAF6, TAF8, TAFA2, TAGLN2, TAMM41, TANGO2, TAOK1, TAOK2,
TARDBP, TARS2, TAS1R1, TASOR, TASP1, TATDN2, TATDN3, TBC1D10B, TBC1D13, TBC1D16, TBC1D22A, TBC1D22B, TBC1D23, TBC1D32, TBC1D4, TBC1D7, TBC1D8B, TBCB, TBCCD1, TBCD, TBK1, TBL1X, TBL1XR1, TBL2, TBL3,
TBX3, TBX6, TCAIM, TCEA2, TCEANC2, TCERG1, TCF19, TCF3, TCF7L1, TCFL5, TCIRG1, TCP1, TCP11L2, TCTN1, TCTN3, TDG, TDRD3, TDRKH, TEAD4, TECPR1, TECPR2, TECR, TEDC1, TEDC2, TEF,
TEFM, TELO2, TENT2, TEPSIN, TERF1, TERF2, TESC, TESK2, TESMIN, TEX14, TEX2, TEX22, TEX264, TEX38, TFAP2A, TFAP2E, TFB2M, TFCP2, TFDP1, TFDP2, TFE3, TFG, TFIP11, TFPT, TGFA,
TGFB1I1, TGIF1, TGOLN2, TGS1, THADA, THAP1, THAP10, THAP11, THAP12, THAP3, THAP4, THAP6, THAP7, THAP8, THAP9, THBS4, THEM4, THEM6, THG1L, THSD4, THTPA, THUMPD1, THUMPD3, THYN1, TIA1,
TIAL1, TICAM1, TICAM2, TICRR, TIGD1, TIGD4, TIGD6, TIGD7, TIMM10, TIMM10B, TIMM17A, TIMM22, TIMM23B, TIMM44, TIMM8B, TIMM9, TIMMDC1, TINF2, TIPE1, TIPIN, TK1, TLE3, TLE4, TLE6, TM2D1,
TM2D2, TM2D3, TM4SF4, TM7SF2, TM7SF3, TM9SF4, TMA7, TMBIM1, TMBIM4, TMBIM6, TMC1, TMC4, TMCC2, TMCO1, TMCO6, TMED10, TMED7, TMED9, TMEM101, TMEM102, TMEM11, TMEM120A, TMEM120B, TMEM125, TMEM127,
TMEM128, TMEM129, TMEM131, TMEM147, TMEM14A, TMEM160, TMEM161A, TMEM164, TMEM165, TMEM167A, TMEM167B, TMEM169, TMEM170A, TMEM170B, TMEM175, TMEM179B, TMEM18, TMEM183A, TMEM184C, TMEM198, TMEM203, TMEM204, TMEM208, TMEM216, TMEM217,
TMEM218, TMEM223, TMEM232, TMEM234, TMEM237, TMEM238L, TMEM242, TMEM248, TMEM253, TMEM268, TMEM35B, TMEM38A, TMEM39A, TMEM39B, TMEM44, TMEM45A, TMEM50B, TMEM53, TMEM59, TMEM64, TMEM65, TMEM67, TMEM68, TMEM69, TMEM70,
TMEM79, TMEM87B, TMEM9, TMEM94, TMLHE, TMOD1, TMPO, TMPRSS4, TMTC4, TMUB2, TMX1, TMX2, TMX3, TNFAIP3, TNFAIP8, TNFRSF10A, TNFRSF19, TNFSF9, TNKS, TNRC18, TNRC6B, TNRC6C, TNS3, TOGARAM1, TOLLIP,
TOM1L2, TOMM22, TOMM40, TOMM40L, TOMM5, TOMM6, TOMM7, TOMM70, TOP1MT, TOP2A, TOP2B, TOP3B, TOR1A, TOR1AIP2, TOR1B, TOR3A, TOR4A, TP53BP1, TP53BP2, TP53I3, TP53INP2, TP53RK, TPCN1, TPCN2, TPD52,
TPI1, TPK1, TPM2, TPM3, TPM4, TPMT, TPP1, TPR, TPRA1, TPRG1L, TPRKB, TPRN, TPST1, TPX2, TRABD2A, TRADD, TRAF2, TRAF7, TRAFD1, TRAIP, TRAK2, TRAM1, TRAM2, TRAP1, TRAPPC1,
TRAPPC10, TRAPPC12, TRAPPC14, TRAPPC3, TRAPPC4, TRAPPC9, TRDMT1, TREX1, TREX2, TRIAP1, TRIB1, TRIM11, TRIM15, TRIM24, TRIM26, TRIM29, TRIM33, TRIM36, TRIM37, TRIM44, TRIM45, TRIM46, TRIM68, TRIM69, TRIM9,
TRIP10, TRIP11, TRIP4, TRIP6, TRIQK, TRIR, TRIT1, TRMT1, TRMT10A, TRMT10C, TRMT44, TRMT5, TRMT61A, TRMT61B, TRNT1, TRPT1, TRUB2, TSC1, TSC2, TSC22D4, TSEN15, TSEN2, TSEN34, TSFM, TSGA10,
TSLIG2, TSLIG3C, TSNAX, TSNAX-DISC1, TSNAXIP1, TSPAN12, TSPAN13, TSPAN15, TSPAN17, TSPAN3, TSPAN31, TSPAN33, TSPAN4, TSPAN9, TSPYL2, TSPYL4, TSR1, TSSC4, TSSK6, TST, TTBK2, TTC13, TTC14, TTC16, TTC19,
TTC21B, TTC22, TTC23, TTC23L, TTC31, TTC32, TTC39A, TTC39B, TTC4, TTC5, TTC7A, TTC9, TTC9C, TTF1, TTF2, TTI1, TTK, TTLL11, TTLL12, TTLL5, TTLL7, TTLL9, TTPAL, TUBA1B, TUBA1C,
TUBB, TUBB2A, TUBB4B, TUBD1, TUBGCP2, TUBGCP4, TUBGCP5, TUBGCP6, TUFM, TULP3, TUSC2, TUT1, TUT7, TVP23B, TWF1, TWNK, TXK, TXLNG, TXN2, TXNDC15, TXNDC16, TXNDC17, TXNDC5, TXNDC9, TXNIP,
TXNL1, TXNL4A, TXNRD1, TYK2, TYMP, TYRO3, TYSND1, TYW1, TYW1B, U2AF1L4, UBA1, UBA2, UBAC2, UBALD2, UBAP1, UBAP2, UBB, UBC, UBE2A, UBE2C, UBE2D2, UBE2D3, UBE2F, UBE2F-SCLY, UBE2G2,
UBE2H, UBE2K, UBE2L6, UBE2M, UBE2N, UBE2O, UBE2R2, UBE2S, UBE2T, UBE2V2, UBE2Z, UBE3B, UBE3C, UBE3D, UBE4A, UBIAD1, UBL5, UBL7, UBN1, UBN2, UBOX5, UBR2, UBR4, UBR5, UBR7,
UBXN1, UBXN2A, UBXN6, UBXN8, UCHL5, UCK1, UCP2, UFD1, UFSP1, UFSP2, UGCG, UGDH, UGGT1, UGT8, UHMK1, UIMC1, ULBP1, ULBP3, ULK3, ULK4, UMPS, UNC13D, UNC45A, UNC5B, UNC93B1,
UNG, UNKL, UPF2, UPK1A, UPK3BL1, UPP2, UPRT, UQCC1, UQCC4, UQCC6, UQCR10, UQCR11, UQCRC2, UQCRQ, URB2, UROS, USF3, USP12, USP13, USP14, USP15, USP22, USP28, USP3, USP31,
USP32, USP33, USP34, USP35, USP39, USP4, USP40, USP42, USP45, USP49, USP5, USP8, USP9X, USPL1, UTP14A, UTP15, UTP18, UTP23, UTP25, UTP3, UTP4, UTP6, UTRN, UVSSA, UXS1,
UXT, VAMP1, VAMP4, VAMP7, VAMP8, VANGL1, VAPA, VAPB, VARS1, VARS2, VASH2, VCF2, VCP, VCPIP1, VCPKMT, VDAC2, VEGFA, VEZT, VGF, VGLL3, VHL, VILL, VIM, VIPAS39, VPS11,
VPS13A, VPS13B, VPS13C, VPS16, VPS26B, VPS26C, VPS33A, VPS35L, VPS37A, VPS37B, VPS39, VPS45, VPS50, VPS52, VPS53, VPS72, VPS8, VRK3, VSIG10, VTA1, VTI1A, VTI1B, VWA2, VWA3B, VWA8,
VWDE, WAC, WAPL, WARS1, WARS2, WASF1, WASF3, WASHC3, WASHC4, WBP1, WBP11, WBP1L, WDCP, WDFY3, WDHD1, WDPCP, WDR1, WDR11, WDR13, WDR18, WDR24, WDR25, WDR26, WDR33, WDR36,
WDR37, WDR38, WDR4, WDR43, WDR45, WDR45B, WDR46, WDR47, WDR48, WDR5, WDR53, WDR54, WDR6, WDR62, WDR7, WDR70, WDR81, WDR82, WDR89, WDR93, WEE1, WFS1, WHAMM, WHR1, WIPI1,
WIPI2, WNK4, WNT10A, WNT10B, WNT2B, WNT5B, WRAP73, WRNIP1, WSB2, WWOX, WWP1, WWP2, XAB2, XBP1, XPNPEP1, XPNPEP3, XPO1, XRCC1, XRCC3, XRCC4, XRRA1, XTBD1, XYLB, XYLT2, YAP1,
YBEY, YBX1, YIF1A, YIPF1, YIPF5, YIPF7, YJU2, YJU2B, YKT6, YLPM1, YPEL5, YTHDC1, YTHDC2, YWHAB, YWHAH, YWHAQ, YWHAZ, YY1, ZBBX, ZBED5, ZBED6, ZBED8L, ZBTB10, ZBTB11, ZBTB18,
ZBTB20, ZBTB22, ZBTB3, ZBTB4, ZBTB48, ZBTB49, ZBTB5, ZBTB7B, ZBTB7C, ZBTB8A, ZBTB9, ZC2HC1A, ZC2HC1C, ZC3H11A, ZC3H12A, ZC3H3, ZC3H7A, ZC3HC1, ZCCHC17, ZCCHC2, ZCCHC4, ZCCHC7, ZCCHC8, ZCCHC9, ZCRB1,
ZDHHC14, ZDHHC17, ZDHHC21, ZDHHC24, ZDHHC6, ZDHHC7, ZDHHC8, ZDHHC9, ZEB1, ZER1, ZFAND1, ZFAND4, ZFAND6, ZFHX2, ZFHX3, ZFP1, ZFP36, ZFP37, ZFP69B, ZFP90, ZFPL1, ZFTRAF1, ZFYVE1, ZFYVE21, ZFYVE26,
ZFYVE28, ZGRF1, ZHX1, ZHX1-C8orf76, ZKSCAN2, ZKSCAN3, ZKSCAN4, ZKSCAN5, ZMAT3, ZMAT5, ZMPSTE24, ZMYM2, ZMYND19, ZNF107, ZNF121, ZNF133, ZNF136, ZNF138, ZNF141, ZNF142, ZNF146, ZNF169, ZNF17, ZNF174, ZNF180,
ZNF182, ZNF184, ZNF189, ZNF19, ZNF195, ZNF197, ZNF200, ZNF205, ZNF213, ZNF215, ZNF217, ZNF219, ZNF226, ZNF23, ZNF230, ZNF248, ZNF250, ZNF26, ZNF268, ZNF273, ZNF274, ZNF276, ZNF280D, ZNF281, ZNF282,
ZNF286A, ZNF287, ZNF3, ZNF317, ZNF318, ZNF321P, ZNF324, ZNF324B, ZNF335, ZNF341, ZNF343, ZNF346, ZNF354B, ZNF37A, ZNF383, ZNF384, ZNF385A, ZNF391, ZNF395, ZNF396, ZNF397, ZNF398, ZNF407, ZNF410, ZNF414,
ZNF426, ZNF431, ZNF44, ZNF441, ZNF442, ZNF444, ZNF445, ZNF446, ZNF473, ZNF485, ZNF488, ZNF500, ZNF501, ZNF510, ZNF511, ZNF511-PRAP1, ZNF519, ZNF524, ZNF526, ZNF546, ZNF554, ZNF555, ZNF557, ZNF561, ZNF563,
ZNF565, ZNF572, ZNF576, ZNF579, ZNF584, ZNF585B, ZNF586, ZNF587B, ZNF592, ZNF593, ZNF594, ZNF596, ZNF597, ZNF598, ZNF599, ZNF616, ZNF621, ZNF622, ZNF623, ZNF627, ZNF639, ZNF644, ZNF654, ZNF664, ZNF669,
ZNF672, ZNF674, ZNF684, ZNF687, ZNF688, ZNF689, ZNF691, ZNF692, ZNF695, ZNF696, ZNF699, ZNF700, ZNF701, ZNF703, ZNF707, ZNF709, ZNF713, ZNF714, ZNF718, ZNF721, ZNF740, ZNF749, ZNF75A, ZNF761, ZNF764,
ZNF77, ZNF770, ZNF771, ZNF775, ZNF776, ZNF780B, ZNF782, ZNF79, ZNF8, ZNF805, ZNF81, ZNF816, ZNF830, ZNF837, ZNF839, ZNF84, ZNF843, ZNF846, ZNF862, ZNF92, ZNHIT1, ZNHIT3, ZNRD2, ZNRF3, ZRANB3,
ZRSR2, ZSCAN16, ZSCAN25, ZSCAN26, ZSCAN29, ZSCAN31, ZSCAN32, ZSWIM1, ZSWIM3, ZSWIM4, ZSWIM7, ZSWIM8, ZUP1, ZW10, ZWINT, ZZEF1

Transcription factor: HOXA6 (homeobox A6)
